Organism: Homo sapiens
Source: miEAA, miRPathDB Reactome mature

microRNAs (11):
hsa-miR-100-5p, hsa-miR-651-3p, hsa-miR-6730-5p, hsa-miR-488-3p, hsa-miR-653-5p, hsa-miR-92a-3p, hsa-miR-615-3p, hsa-miR-324-5p, hsa-miR-331-3p, hsa-miR-186-5p, hsa-miR-212-3p

microRNA set: APC/C:Cdc20 mediated degradation of mitotic proteins
